# GO0042100 b cell proliferation

Organism: Mus musculus
Source: miEAA, miRWalk GO mature

microRNAs (21):
mmu-miR-15a-5p, mmu-miR-16-5p, mmu-miR-181a-1-3p, mmu-miR-181a-5p, mmu-miR-195a-5p, mmu-miR-1a-3p, mmu-miR-210-3p, mmu-miR-223-3p, mmu-miR-24-3p, mmu-miR-26a-5p, mmu-miR-26b-5p, mmu-miR-27b-3p, mmu-miR-30e-5p, mmu-miR-340-5p, mmu-miR-34a-5p, mmu-miR-34c-5p, mmu-miR-449a-5p, mmu-miR-497a-5p, mmu-miR-503-5p, mmu-miR-541-5p, mmu-miR-758-3p
